# branched-chain alpha-keto acid decarboxylation to branched-chain acyl-CoA

Organism: Macaca mulatta
Source: Gene Ontology annotations
Aspect: biological process
Evidence codes: IEA electronic annotation

The chemical reactions and pathways resulting in the formation of a branched-chain acyl-CoA by the oxidative decarboxylation of a branched-chain alpha-keto acid derived from L-leucine, L-isoleucine or L-valine. This pathway comprises a series of three reactions carried out by a multisubunit complex called the 'branched-chain alpha-keto acid dehydrogenase complex', even though branched-chain alpha-keto acid dehydrogenase activity describes only one of those reactions. The combination of the three reactions can be summarized as: 3-methyl-2-oxobutanoate + coenzyme A + NAD+ -> branched-chain acyl-CoA + CO2 + NADH. Specific substrates include 3-methyl-2-oxobutanoate (a transamination product of L-valine), (S)-3-methyl-2-oxopentanoate (a transamination product of L-isoleucine) and 4-methyl-2-oxopentanoate (a transamination product of L-leucine), which generate the products 2-methylpropanoyl-CoA, 2-methylbutanoyl-CoA and 3-methylbutanoyl-CoA, respectively.

Genes annotated directly (3):
- DBT (dihydrolipoamide branched chain transacylase E2): involved in, IEA
- BCKDHB (branched chain keto acid dehydrogenase E1 subunit beta): involved in, IEA
- DLD (dihydrolipoamide dehydrogenase): involved in, IEA

Identifier: GO:0120552
Synonyms: branched-chain 2-oxo acid dehydrogenase system; branched-chain alpha-keto acid dehydrogenase system
Parent terms: is a carboxylic acid metabolic process; is a fatty-acyl-CoA metabolic process; part of branched-chain amino acid catabolic process
